# susceptibility to natural killer cell mediated cytotoxicity

Organism: Sus scrofa
Source: Gene Ontology annotations
Aspect: biological process
Evidence codes: IEA electronic annotation

The process of causing a cell to become susceptible to natural killer cell mediated cytotoxicity.

Genes annotated directly (1):
- CADM1 (cell adhesion molecule 1): involved in, IEA

Identifier: GO:0042271
Synonyms: susceptibility to natural killer cell mediated cell death; susceptibility to natural killer cell mediated cell killing; susceptibility to NK cell mediated cell death; susceptibility to NK cell mediated cell killing; susceptibility to NK cell mediated cytolysis; susceptibility to NK cell mediated cytotoxicity
Parent terms: is a positive regulation of natural killer cell mediated cytotoxicity
